Therapeutic Target Database, clinical trial target

Drugs by highest clinical status
Phase 1/2: ALN-XDH

Function: Key enzyme in purine degradation. Catalyzes the oxidation of hypoxanthine to xanthine. Catalyzes the oxidation of xanthine to uric acid. Contributes to the generation of reactive oxygen species. Has also low oxidase activity towards aldehydes (in vitro). {ECO:0000269|PubMed:17301077}.
EC number: EC 1.17.1.4; EC 1.17.3.2
Class: mRNA target
Gene: XDH
Target: Xanthine dehydrogenase/oxidase messenger RNA (XDH mRNA)
